Organism: Homo sapiens
Source: Gene Ontology annotations
Aspect: molecular function
Evidence codes: IPI physical interaction

Genes annotated directly (1):
- SYK (spleen associated tyrosine kinase): enables, IPI with IL15RA PMID:15123770

GO term: interleukin-15 receptor binding
Binding to an interleukin-15 receptor.
Identifier: GO:0016170
Parent terms: is a cytokine receptor binding
